Factor: STAG2 (STAG2 cohesin complex component)
Organism: Homo sapiens
Source: GTRD 20.06 (part 4 of 4)
Method: at least one ChIP-seq meta-cluster of the factor in the promoter, -1000 to +100 bp from the transcription start site

Bound genes, continued:
PRPF4, PRPF40A, PRPF40B, PRPF6, PRR13, PRR14, PRR14L, PRR16, PRR23B, PRR5L, PRRC2B, PRRC2C, PRRG1, PRRG2, PRRT1, PRRT3-AS1, PRSS12, PRSS21, PRSS23, PRSS27, PRSS30P, PRSS35, PRSS41, PRSS48, PRSS51,
PRSS56, PRTFDC1, PRTG, PRUNE1, PRUNE2, PRXL2C, PSCA, PSD2, PSD3, PSD3-AS1, PSEN2, PSG11, PSG4, PSG6, PSG8, PSKH2, PSMA1, PSMA2P3, PSMA5, PSMB3, PSMB4, PSMB9, PSMC2, PSMC2P1, PSMC3,
PSMC3IP, PSMC4, PSMD11, PSMD13, PSMD14-DT, PSMD2, PSMD3, PSMD6, PSMD8, PSMD9, PSME2P3, PSME3, PSMG2, PSORS1C1, PSPC1, PSPH, PSRC1, PSTK, PSTPIP1, PTAR1, PTBP3, PTCH1, PTDSS1, PTEN, PTGER4,
PTGES2, PTGES2-DT, PTGES3L, PTGES3L-AARSD1, PTGFR, PTGR1, PTGR2, PTGR3, PTGS2, PTHLH, PTK2, PTK2B, PTK6, PTK7, PTMA, PTP4A1, PTP4A1P3, PTP4A2, PTPA, PTPN1, PTPN12, PTPN14, PTPN18, PTPN20, PTPN21,
PTPN3, PTPN4, PTPN9, PTPRA, PTPRE, PTPRF, PTPRG, PTPRH, PTPRK, PTPRM, PTPRR, PTPRS, PTPRU, PTRH1, PTRHD1, PUDP, PUM2, PURA, PUS10, PUS7L, PVR, PVRIG, PVT1, PWWP2A, PWWP2B,
PWWP3A, PXDC1, PXDNL, PXK, PXMP2, PXN, PXN-AS1, PXT1, PXYLP1, PYGB, PYGO2, PYM1, PYROXD1, QDPR, QKI, QPCT, QRFP, QRICH1, QSER1, QSOX1, QTGAL, QTMAN, QTRT2, R3HCC1, R3HDM1,
RAB10, RAB11A, RAB11FIP1, RAB11FIP2, RAB11FIP5, RAB13, RAB1A, RAB26, RAB27A, RAB27B, RAB30, RAB31, RAB32, RAB33B-AS1, RAB37, RAB3IL1, RAB3IP, RAB3IP-DT, RAB40C, RAB4A-AS1, RAB5IF, RAB6A, RAB7A, RAB8A, RAB8B,
RABAC1, RABEPK, RABGAP1, RABGAP1L-DT, RABGEF1, RABGGTB, RAC3, RACK1, RAD1, RAD18, RAD21, RAD21-AS1, RAD23B, RAD50, RAD51AP1, RAD51B, RAD51D, RAD52, RAD9A, RAD9B, RADIL, RADX, RAET1E, RAET1E-AS1, RAF1,
RAG1, RAI1, RAI14, RALA, RALB, RALBP1, RALGAPB, RALGDS, RALGPS1, RALGPS2, RALYL, RAMACL, RAMP1, RAN, RANBP17, RANBP2, RANBP9, RANGRF, RAP1A, RAP1B, RAP2A, RAP2C, RAPGEF1, RAPGEF2, RAPGEF3,
RAPGEF4, RAPGEF6, RAPH1, RARA, RARG, RARS1, RASA1, RASAL2, RASAL2-AS1, RASAL3, RASD1, RASGEF1C, RASGRF1, RASGRF2, RASGRP1, RASGRP2, RASGRP3, RASIP1, RASL11A, RASSF4, RASSF5, RASSF6, RASSF8, RASSF8-AS1, RASSF9,
RAVER2, RB1CC1, RBBP4, RBBP5, RBBP6, RBBP7, RBBP8, RBCK1, RBIS, RBL1, RBM11P1, RBM14, RBM14-RBM4, RBM15, RBM15B, RBM17, RBM18, RBM19, RBM24, RBM27, RBM27-POU4F3, RBM28, RBM33, RBM45, RBM47,
RBM4B, RBM6, RBMS1, RBMS3, RBMS3-AS3, RBP2, RBPJ, RBPMS, RBPMS2, RBX1, RCAN1, RCC1, RCC2, RCC2-AS1, RCCD1, RCN2, RCOR1, RCOR2, RCOR3, RCVRN, RDH10, RDH10-AS1, RDH11, RDH5, RDX,
REEP2, REEP3, REEP4, REEP5, REG4, REL, REL-DT, RELT, REPS1, RERE, RERG, RERG-AS1, RERGL, RESF1, RETREG1, RETREG3, REV1, REV3L, REX1BD, REXO1, REXO2, REXO4, RF02164, RFC2, RFC4,
RFESD, RFFL, RFK, RFKP3, RFNG, RFPL2, RFPL3, RFTN1, RFX1, RFX2, RFX5, RFXANK, RFXAP, RGL1, RGL2, RGMB, RGPD8, RGS10, RGS12, RGS14, RGS16, RGS2, RGS20, RGS22, RGS3,
RGS4, RGS6, RGS9, RGS9BP, RHBDD1, RHBDD2, RHBDF1, RHCE, RHEB, RHOB, RHOBTB1, RHOBTB2-AS1, RHOBTB3, RHOC, RHOF, RHOG, RHOQ, RHOT1, RHOT2, RIC8A, RIC8B, RICTOR, RIGI, RILP, RILPL1,
RILPL2, RIMKLB, RIMS1, RIMS3, RIN1, RINL, RIOX2, RIT1, RITA1, RMC1, RMDN3, RMI1, RMND1, RMND5A, RMND5B, RMP24, RMRP, RN7SK, RN7SKP11, RN7SKP114, RN7SKP12, RN7SKP134, RN7SKP152, RN7SKP175, RN7SKP190,
RN7SKP192, RN7SKP241, RN7SKP260, RN7SKP277, RN7SKP37, RN7SL101P, RN7SL153P, RN7SL160P, RN7SL198P, RN7SL209P, RN7SL299P, RN7SL3, RN7SL30P, RN7SL346P, RN7SL382P, RN7SL418P, RN7SL429P, RN7SL444P, RN7SL45P, RN7SL521P, RN7SL564P, RN7SL570P, RN7SL653P, RN7SL688P, RN7SL698P,
RN7SL700P, RN7SL736P, RN7SL771P, RN7SL774P, RN7SL784P, RN7SL789P, RN7SL815P, RN7SL823P, RN7SL82P, RN7SL854P, RNA5SP155, RNA5SP158, RNA5SP179, RNA5SP21, RNA5SP237, RNA5SP273, RNA5SP280, RNA5SP294, RNA5SP323, RNA5SP324, RNA5SP456, RNA5SP490, RNA5SP89, RNASEH1, RNASEH1-DT,
RNASEH2C, RND1, RND2, RND3, RNF103, RNF103-CHMP3, RNF115, RNF126, RNF13, RNF135, RNF138P2, RNF14, RNF141, RNF144B, RNF145, RNF146, RNF150, RNF152, RNF166, RNF168, RNF170, RNF19A, RNF2, RNF207, RNF212B,
RNF213, RNF214, RNF215, RNF216, RNF216P1, RNF217, RNF217-AS1, RNF220, RNF227, RNF24, RNF26, RNF38, RNF39, RNF43, RNF44, RNF7, RNLS, RNMT, RNPC3-DT, RNPEPL1, RNPS1, RNU1-142P, RNU1-38P, RNU1-8P, RNU2-17P,
RNU2-37P, RNU2-63P, RNU4-15P, RNU4-2, RNU4-41P, RNU4ATAC, RNU4ATAC18P, RNU5A-8P, RNU5B-1, RNU5D-1, RNU5E-1, RNU6-1, RNU6-1072P, RNU6-1177P, RNU6-117P, RNU6-119P, RNU6-1236P, RNU6-1299P, RNU6-1300P, RNU6-1309P, RNU6-1322P, RNU6-1327P, RNU6-254P, RNU6-288P, RNU6-313P,
RNU6-374P, RNU6-400P, RNU6-409P, RNU6-430P, RNU6-433P, RNU6-520P, RNU6-532P, RNU6-550P, RNU6-559P, RNU6-563P, RNU6-601P, RNU6-653P, RNU6-678P, RNU6-694P, RNU6-709P, RNU6-743P, RNU6-771P, RNU6-821P, RNU6-826P, RNU6-883P, RNU6-951P, RNU6-992P, RNU6ATAC19P, RNU7-140P, RNU7-194P,
RNU7-95P, RNVU1-14, RNVU1-15, RNVU1-27, RNY1P11, RNY4, RNY4P24, RNY4P9, RO60, ROBO1, ROBO3, ROCK2, ROM1, ROPN1L, ROR1, ROR2, RORA, RORA-AS1, ROSSALIND, RP9, RP9P, RPA3, RPAP2, RPAP3, RPE,
RPGR, RPH3AL, RPIA, RPL10, RPL10A, RPL10P8, RPL11, RPL13AP21, RPL13P5, RPL18A, RPL21, RPL21P18, RPL21P25, RPL21P50, RPL23AP21, RPL23AP5, RPL23AP66, RPL23AP8, RPL26, RPL26P28, RPL27, RPL27A, RPL29P34, RPL30P9, RPL31P24,
RPL31P43, RPL31P63, RPL32P22, RPL32P3, RPL35A, RPL36, RPL36A, RPL36A-HNRNPH2, RPL37, RPL37A, RPL37A-DT, RPL38, RPL39L, RPL39P28, RPL4P6, RPL5, RPL5P11, RPL7, RPL7A, RPL7AP11, RPL7AP26, RPL7AP4, RPL7AP47, RPL7AP82, RPL7P3,
RPL9P3, RPLP0, RPLP0P12, RPLP0P2, RPN1, RPN2, RPP14, RPP25L, RPP30, RPP40, RPRD2, RPRM, RPS10, RPS10-NUDT3, RPS14, RPS15, RPS15A, RPS17, RPS18, RPS19, RPS20P28, RPS20P29, RPS23P5, RPS26, RPS27,
RPS27L, RPS28, RPS29, RPS29P20, RPS2P46, RPS3A, RPS4X, RPS4XP15, RPS4XP16, RPS5, RPS6KA1, RPS6KA2, RPS6KA3, RPS6KA4, RPS6KA5, RPS6KA6, RPS6KL1, RPS6P17, RPS7, RPS8, RPSA, RPSAP31, RPSAP65, RPSAP71, RPTOR,
RRAGA, RRAGB, RRAS2, RRBP1, RRN3P4, RRP1, RRP15, RRP8, RRP9, RRS1, RRS1-DT, RSAD1, RSBN1, RSBN1L, RSF1, RSL24D1, RSPH4A, RSPO2, RSRC1, RSRP1, RTBDN-AS1, RTCA, RTKN, RTL10, RTL6,
RTL9, RTN1, RTN2, RTN4, RTN4R, RTN4RL1, RTN4RL2, RTP1, RTP3, RUBCN, RUBCNL, RUFY4, RUMY1, RUNX1T1, RUNX2, RUSC1, RUSC2, RUVBL1-AS1, RWDD1, RWDD3, RWDD3-DT, RXFP1, RXRA, RYK, RYR2,
RYR3, S100A1, S100A10, S100A11, S100A12, S100A13, S100A14, S100A16, S100A2, S100A3, S100A8, S100PBP, S1PR1, SAAL1, SACK1A, SACK1B, SACK1D, SACK1G, SACM1L, SAGE1, SAMD10, SAMD11, SAMD13, SAMD14, SAMD15,
SAMD3, SAMD4A, SAMD4B, SAMD9, SAP18P1, SAP30BP-AS1, SAPCD1, SAPCD2P2, SAR1B, SARAF, SARS2, SASS6, SAT1, SAT1-DT, SATB1, SATB2, SATL1, SAV1, SAXO5, SAXO6, SBDS, SBF1, SBF2-AS1, SBK2, SBNO1,
SBNO1-AS1, SBNO2, SCAF11, SCAF4, SCAF8, SCAI, SCAMP1, SCAMP1-AS1, SCAMP5, SCAND1, SCAP, SCAPER, SCARA5, SCARB2, SCARNA16, SCARNA2, SCAT2, SCEL, SCG2, SCGB1C2, SCGB1D2, SCGB2A1, SCGB2A2, SCIRT, SCMH1,
SCN1A, SCN2A, SCN3A, SCN3B, SCN4B, SCN5A, SCN8A, SCNN1A, SCNN1G, SCO2, SCP2, SCRIB, SCRN2, SCTR-AS1, SCUBE1, SCYL1, SDAD1P1, SDC1, SDC4, SDCBP2, SDCCAG8, SDF2L1, SDHA, SDHAP3, SDHC,
SDK1, SDK2, SDSL, SEC14L1, SEC14L2, SEC1P, SEC22B, SEC22C, SEC24B, SEC31A, SEC31B, SEC61A1, SEC62, SECISBP2L, SEL1L3, SELENBP1, SELENOH, SELENOI, SELENOM, SELENOP, SELENOT, SELL, SEMA3B, SEMA3C, SEMA3D,
SEMA3F, SEMA4B, SEMA4C, SEMA5B, SEMA6B, SEMA6D, SEMA7A, SENP1, SENP3, SENP6, SENP8, SEPHS1, SEPTIN1, SEPTIN10, SEPTIN11, SEPTIN4, SEPTIN5, SEPTIN7P13, SEPTIN7P2, SEPTIN7P3, SEPTIN8, SEPTIN9, SERAC1, SERBP1, SERGEF,
SERINC3, SERP1, SERPINA7, SERPINB1, SERPINB13, SERPINB8, SERPINE1, SERPINE2, SERPINH1, SERTAD1, SERTAD2, SERTAD3, SERTAD3-AS1, SERTAD4, SESN1, SESN3, SET, SETBP1, SETD2, SETD4, SETD5, SETD9, SEZ6L, SF3A2, SF3A3,
SF3B6, SFMBT1, SFMBT2, SFPQ, SFR1, SFRP4, SFSWAP, SFT2D3, SFXN5, SGCE, SGCZ, SGK1, SGK3, SGMS1, SGPL1, SGPP1, SGTB, SH2B1, SH2B3, SH2D3A, SH2D4A, SH2D5, SH2D6, SH3BGRL3, SH3BP1,
SH3BP2, SH3BP4, SH3BP5, SH3BP5L, SH3GL1, SH3GL2, SH3GL3, SH3GLB1, SH3GLB2, SH3KBP1, SH3PXD2A, SH3PXD2B, SH3RF1, SH3RF2, SH3TC1, SH3TC2-DT, SHANK1, SHB, SHC4, SHISA5, SHKBP1, SHMT1, SHOC1, SHOC2, SHQ1,
SHROOM3, SIAH2, SIDT2, SIGIRR, SIGLEC15, SIK2, SIK3, SIKE1, SIL1, SINHCAF, SIPA1, SIPA1L3, SIRAL2, SIRT2, SIRT4, SIRT5, SIX4, SIX5, SKAP2, SKIC3, SKIDA1, SKIL, SKOR1-AS1, SKP2, SLAIN2,
SLAMF7, SLAMF8, SLC10A3, SLC11A2, SLC12A1, SLC12A2, SLC12A2-DT, SLC12A5, SLC12A5-AS1, SLC12A6, SLC12A8, SLC12A9, SLC14A1, SLC14A2, SLC15A2, SLC15A4, SLC16A1, SLC16A14, SLC16A3, SLC16A5, SLC16A6, SLC18B1, SLC19A2, SLC1A3, SLC1A4,
SLC1A5, SLC20A1, SLC20A2, SLC22A14, SLC22A16, SLC22A23, SLC22A4, SLC24A1, SLC25A1, SLC25A10, SLC25A12, SLC25A13, SLC25A15, SLC25A16, SLC25A19, SLC25A20, SLC25A22, SLC25A23, SLC25A24, SLC25A25, SLC25A36, SLC25A37, SLC25A39, SLC25A45, SLC25A46,
SLC25A5, SLC25A5-AS1, SLC25A51, SLC25A53, SLC26A6, SLC27A1, SLC27A2, SLC29A3, SLC2A1, SLC2A1-DT, SLC2A14, SLC2A3, SLC2A4, SLC2A8, SLC30A1, SLC30A4, SLC30A5, SLC30A6, SLC30A6-DT, SLC33A1, SLC33A2, SLC35A3, SLC35B1, SLC35B2, SLC35C1,
SLC35D4, SLC35E2B, SLC35F2, SLC35F3, SLC35F5, SLC35G2, SLC35G6, SLC36A1, SLC36A3, SLC37A2, SLC37A4, SLC38A10, SLC38A2, SLC38A2-AS1, SLC38A4-AS1, SLC38A5, SLC38A7, SLC39A11, SLC39A13, SLC39A14, SLC39A3, SLC39A8, SLC3A2, SLC41A2, SLC41A3,
SLC41A3-AS1, SLC43A2, SLC43A3, SLC44A1, SLC45A4, SLC46A1, SLC46A3, SLC47A2, SLC49A4, SLC4A11, SLC4A2, SLC4A5, SLC4A8, SLC4A8-AS1, SLC50A1, SLC52A3, SLC5A2, SLC5A3, SLC5A9, SLC60A1, SLC60A2, SLC60A2-DT, SLC61A1, SLC66A2P2, SLC66A3,
SLC6A12, SLC6A15, SLC6A4, SLC6A6, SLC6A8, SLC6A9, SLC7A11, SLC7A13, SLC7A2-IT1, SLC7A5, SLC7A6, SLC7A6OS, SLC7A7, SLC8B1, SLC9A1, SLC9A3-OT1, SLC9A4, SLC9A5, SLC9A6, SLC9A7, SLC9A8, SLC9A9, SLC9D1, SLCO3A1, SLCO4A1,
SLEAR, SLFN5, SLFNL1, SLIRP, SLIRP-OT1, SLITRK6, SMAD1, SMAD2, SMAD3, SMAD4, SMAD5, SMAD6, SMAD7, SMAGP, SMARCA2, SMARCA4, SMARCAL1, SMARCB1, SMARCC2, SMARCD2, SMARCD3, SMASR, SMC3, SMC4, SMCHD1,
SMCO4, SMCP, SMDT1, SMG1, SMG1P3, SMG6, SMG7, SMG7-AS1, SMG8, SMIM13, SMIM14, SMIM14-DT, SMIM2-AS1, SMIM29, SMIM5, SMPD2, SMPD4, SMPD4BP, SMS, SMTN, SMURF1, SMYD2, SMYD3, SMYD4, SNAI1,
SNAI2, SNAI3-AS1, SNAP23, SNAP25-AS1, SNAP47, SNAP91, SNAPC4, SNAPC5, SNCAIP-AS3, SNED1, SNF8, SNHG11, SNHG16, SNHG17, SNHG20, SNHG21, SNHG25, SNHG26, SNHG28, SNHG29, SNHG7, SNORA13, SNORA37, SNORA50C, SNORA70J,
SNORA74C-1, SNORC, SNORD104, SNORD13P3, SNORD1C, SNORD45C, SNORD46, SNORD49A, SNORD55, SNORD84, SNORD96A, SNPH, SNRK, SNRNP27, SNRNP35, SNRPA, SNRPA1, SNRPC, SNRPD2, SNRPE, SNTG1, SNUPN, SNW1, SNX1, SNX10,
SNX10-AS1, SNX13, SNX14, SNX17, SNX18, SNX19, SNX24, SNX25, SNX25P1, SNX3, SNX30, SNX30-DT, SNX31, SNX32, SNX33, SNX9, SOBP, SOCS2, SOCS3, SOCS3-DT, SORBS2, SORBS3, SORCS2, SORL1, SOS1,
SOSTDC1, SOWAHA, SOX13, SOX17, SOX2-OT, SOX21, SOX5, SOX6, SOX7-AS1, SP100, SP3, SP4, SP7, SPA17, SPAG1, SPAG17, SPAG7, SPAG9, SPANXB1, SPARC, SPART, SPATA12, SPATA20, SPATA24, SPATA41,
SPATS2, SPATS2L, SPECC1, SPECC1-DT, SPEF1, SPEF2, SPEG, SPEN, SPG11, SPHK1, SPICE1, SPICP4, SPIDR, SPIN1, SPINK13, SPINK5, SPINT2, SPIRE1, SPIRE2, SPMIP4, SPNS1, SPO11, SPOCD1, SPOCK1, SPOCK2,
SPOP, SPOPL, SPPL2A, SPPL3, SPR, SPRED1, SPRED2, SPRR1B, SPRR2A, SPRY1, SPRY2, SPRY4, SPSB1, SPTB, SPTBN1, SPTBN4, SPTBN5, SPTLC3, SQSTM1, SRA1, SRCIN1, SRD5A1, SRD5A3-AS1, SREBF2, SREK1,
SRF, SRGAP1, SRGAP2, SRGAP3, SRGN, SRI, SRMS, SRP14-DT, SRP54, SRP9, SRPK2, SRPX2, SRRM2, SRRM2-AS1, SRRM3, SRRM5, SRSF11, SRSF2, SRSF4, SRSF5, SRSF8, SRSF9, SRXN1, SSBP1, SSBP2,
SSBP3, SSBP4, SSH1, SSH3, SSNA1, SSR1, SSR1P2, SSR4P1, SSTR5, SSTR5-AS1, SSUH2, SSX2IP, ST20, ST20-MTHFS, ST3GAL1, ST3GAL5, ST3GAL6, ST6GAL1, ST6GALNAC2, ST6GALNAC5, ST6GALNAC6-1, ST7-AS1, ST7-OT4, ST8SIA1, ST8SIA4,
STAB1, STAB2, STAG1, STAG1-DT, STAG2, STAG3L5P, STAM-DT, STAM2, STAMBP, STAMBPL1, STARD10, STARD13, STARD13-AS, STARD4, STARD6, STARD7, STARD8, STAT1, STAT3, STAT4, STAT4-AS1, STAT6, STAU1, STAU2, STEAP1,
STEAP2, STEAP2-AS1, STEAP3, STIM1, STIM2, STIM2-AS1, STING1, STK10, STK11, STK16, STK17A, STK17B, STK24, STK26, STK3, STK32A, STK32B, STK33, STK35, STK4, STK4-DT, STK40, STKLD1, STMP1, STN1,
STOML1, STPG1, STRA6, STRIP1, STRIP2, STRN4, STUM, STX10, STX16, STX16-NPEPL1, STX17, STX18, STX18-AS1, STX1A, STX2, STX3, STX5, STX5-DT, STX8, STXBP1, STXBP2, STXBP3, STXBP5, STYK1, STYXL1,
SUB1, SUCLG2, SUCLG2-DT, SUCO, SUDS3, SUFU, SUGCT, SUGP1, SUGT1, SUGT1-DT, SUGT1P1, SUGT1P4-STRA6LP, SUGT1P4-STRA6LP-CCDC180, SULF2, SULT1A1, SULT2B1, SULT6B1, SUMO1, SUN1, SUN3, SUN5, SUOX, SUPT3H, SUPT4H1, SUPT5H,
SUPV3L1, SURF4, SUSD1, SUSD6, SUV39H2, SV2B, SVIL, SVIP, SVOP, SVOPL, SWAP70, SYAP1, SYBU, SYCE3, SYCP2, SYDE2, SYMPK, SYN1, SYN3, SYNCRIP, SYNE1, SYNE1-AS1, SYNE2, SYNGAP1, SYNGR2,
SYNJ2, SYNM, SYNPO, SYNPO2L-AS1, SYNPR, SYNRG, SYP, SYPL1, SYPL2, SYS1, SYS1-DBNDD2, SYT11, SYT12, SYT14, SYT17, SYT7, SYT9-AS1, SYTL2, SYTL3, SYTL4, SZRD1, TAB1, TAB2, TAB3, TACC1,
TACC2, TACC3, TADA2A, TADA2B, TAF10, TAF11, TAF12, TAF13, TAF15, TAF1C, TAF2, TAF4, TAF6, TAF6L, TAF9B, TAFA2, TAFA5, TAGLN2, TALDO1, TAMALIN, TAMM41, TANC1, TANGO6, TANK, TAOK3,
TAP1, TAP2, TAPT1, TARBP1, TARBP2, TARID, TARS2, TARS3, TAS1R1, TAS2R2, TAT-AS1, TATDN1, TBC1D1, TBC1D10A, TBC1D13, TBC1D14, TBC1D19, TBC1D2, TBC1D20, TBC1D22A, TBC1D24, TBC1D25, TBC1D2B, TBC1D3P7, TBC1D4,
TBC1D5, TBC1D8, TBC1D8-AS1, TBC1D9, TBC1D9B, TBCA, TBCC, TBCK, TBKBP1, TBL1X, TBL1XR1, TBPL2, TBX1, TBX10, TBX3, TBX6, TC2N, TCAIM, TCAM1P, TCAP, TCEA2, TCEANC, TCERG1, TCF12, TCF3,
TCF4, TCF7, TCF7L1, TCF7L1-IT1, TCF7L2, TCHP, TCIRG1, TCN1, TCN2, TCP11L1, TCTN3, TDP1, TDP2, TDRD10, TDRD3, TDRD7, TDRKH, TDRKH-AS1, TEAD1, TEAD2, TEAD3, TEAD4, TECPR1, TECPR2, TECR,
TEDC1, TEF, TEFM, TEK, TEKT4, Telomerase-vert, TEN1-CDK3, TENM2, TENM3, TENM4, TENT4A, TENT4B, TENT5A, TENT5B, TENT5C, TENT5C-DT, TERC, TES, TESMIN, TET3, TEX12, TEX19, TEX2, TEX26-AS2, TEX261,
TEX264, TEX30, TEX41, TEX48, TEX53, TEX55, TFAM, TFAP2A, TFAP2C, TFAP2E, TFCP2, TFDP2, TFE3, TFEB, TFPI, TFR2, TG, TGFA, TGFB1, TGFB1I1, TGFBI, TGFBR1, TGFBR2, TGFBR3, TGIF1,
TGILR, TGM2, TGS1, THADA, THAP10, THAP11, THAP2, THAP5, THAP9-AS1, THBS1, THBS3-AS1, THBS4, THBS4-AS1, THEM5, THEM6, THOC3, THOC5, THOC6, THRA, THRAP3, THRB, THSD4, THUMPD3-AS1, TIAL1, TIAM2,
TICAM1, TIE1, TIGD1, TIGD2, TIGD4, TIGD6, TIGIT, TIMCC, TIMM22, TIMM44, TIMMDC1, TIMP2, TINAGL1, TINF2, TIPARP, TIPE2, TIPIN, TIPRL, TJAP1, TJP1, TJP2, TJP3, TK2, TKT, TLCD1,
TLCD3B, TLCD4, TLCD4-RWDD3, TLDC2, TLE1, TLE2, TLE4, TLE5, TLK1, TLK2, TLL1, TLL2, TLN1, TLN2, TLR1, TLR10, TLR3, TLR6, TLX2, TM2D1, TM2D3, TM4SF1, TM4SF1-AS1, TM4SF18, TM4SF4,
TM6SF1, TM7SF3, TM9SF1, TM9SF3, TMA7B, TMBIM1, TMBIM4, TMBIM6, TMC1, TMC4, TMC5, TMC7, TMC8, TMCC2, TMCC3, TMCO1, TMCO4, TMCO6, TMED1, TMED10, TMED5, TMEM101, TMEM105, TMEM106C, TMEM108,
TMEM11, TMEM114, TMEM117, TMEM120A, TMEM120B, TMEM121, TMEM123, TMEM126A, TMEM127, TMEM131, TMEM131L, TMEM132A, TMEM132B, TMEM134, TMEM135, TMEM145, TMEM147-AS1, TMEM14C, TMEM160, TMEM165, TMEM167A, TMEM167B, TMEM17, TMEM170A, TMEM178A,
TMEM179B, TMEM18, TMEM18-DT, TMEM184A, TMEM184B, TMEM184B-AS1, TMEM185B, TMEM187, TMEM192, TMEM198, TMEM198B, TMEM200A, TMEM201, TMEM209, TMEM213, TMEM217, TMEM221, TMEM222, TMEM230, TMEM232, TMEM234, TMEM242, TMEM245, TMEM255B, TMEM260,
TMEM263, TMEM263-DT, TMEM266, TMEM267, TMEM272, TMEM37, TMEM39B, TMEM41B, TMEM42, TMEM44, TMEM50A, TMEM50B, TMEM51, TMEM51-AS1, TMEM52B, TMEM60, TMEM61, TMEM62, TMEM63A, TMEM63B, TMEM64, TMEM65, TMEM68, TMEM69, TMEM70,
TMEM74B, TMEM79, TMEM82, TMEM8B, TMEM91, TMEM94, TMEM9B, TMOD1, TMOD2, TMOD3, TMOD4, TMPO-AS1, TMPPE, TMPRSS7, TMSB10, TMSB15A, TMSB15B, TMSB4X, TMSB4XP4, TMT1A, TMT1B, TMTC1, TMTC2, TMUB2, TMX1,
TNC, TNFAIP2, TNFAIP3, TNFAIP8, TNFRSF10C, TNFRSF11A, TNFRSF11B, TNFRSF12A, TNFRSF14, TNFRSF19, TNFRSF1A, TNFRSF21, TNFRSF8, TNFSF13B, TNIK, TNIP1, TNIP2, TNK2, TNNT1, TNNT2, TNNT3, TNPO1, TNR, TNRC18, TNRC6B,
TNRC6C, TNRC6C-AS1, TNS1, TNS2, TNS2-AS1, TNS4, TOB1, TOB1-AS1, TOLLIP, TOM1L1, TOM1L2, TOMM20L, TOMM22, TOMM40L, TOMM6, TONSL, TOP2A, TOP3B, TOP6BL, TOPBP1, TOR1AIP1, TOR2A, TOR4A, TOX, TOX-DT,
TP53, TP53BP1, TP53BP2, TP53I11, TP53I3, TP73, TPBG, TPD52, TPD52L1, TPD52L2, TPGS1, TPGS2, TPH2, TPI1, TPI1P2, TPK1, TPM1, TPM4, TPPP, TPPP3, TPR, TPRA1, TPST1, TPST2, TRA2B,
TRABD, TRABD2B, TRADD, TRAF3IP2, TRAF3IP2-AS1, TRAF4, TRAF6, TRAIP, TRAK1, TRAM1, TRAM2, TRAM2-AS1, TRAP1, TRAPPC12, TRAPPC14, TRAPPC2B, TRAPPC2L, TRAPPC3, TRAPPC5, TRAPPC9, TRAV10, TRAV12-2, TRAV13-1, TRAV13-2, TRAV16,
TRAV17, TRAV18, TRAV2, TRAV20, TRAV25, TRAV26-1, TRAV27, TRAV29DV5, TRAV30, TRAV35, TRAV36DV7, TRAV39, TRAV40, TRAV41, TRAV5, TRAV6, TRAV8-1, TRAV8-2, TRAV8-3, TRAV8-4, TRAV8-6, TRAV9-2, TRBV13, TRBV14, TRBV20-1,
TRBV20OR9-2, TRBV29OR9-2, TRBV5-1, TRBV5-5, TRBV5-7, TRBV8-1, TRBV9, TRCR1, TRD-AS1, TRDMT1, TREML4, TREX1, TREX2, TRG-AS1, TRGV1, TRGV2, TRGV4, TRGV5, TRGV5P, TRGV7, TRGV9, TRIAP1, TRIB1, TRIB2, TRIB3,
TRIDDENT, TRIM11-AS1, TRIM14, TRIM15, TRIM24, TRIM25, TRIM29, TRIM3, TRIM33, TRIM35, TRIM36, TRIM37, TRIM41, TRIM44, TRIM45, TRIM46, TRIM47, TRIM59, TRIM6, TRIM6-TRIM34, TRIM65, TRIM80P, TRIML2, TRIO, TRIOBP,
TRIP10, TRIP4, TRMO, TRMT1, TRMT112, TRMT13, TRMT44, TRPC1, TRPC2, TRPC4, TRPC4AP, TRPM1, TRPM4, TRPM8, TRPS1, TRPV2, TRPV3, TRPV6, TRRAP, TRUB1, TSC22D1, TSC22D2, TSC22D3, TSEN2, TSEN54,
TSFM, TSHR, TSHZ1, TSHZ2, TSKU, TSKU-AS1, TSLIG1, TSLIG3C, TSN, TSNAX, TSNAX-DISC1, TSNAX-DT, TSPAN1, TSPAN10, TSPAN12, TSPAN14, TSPAN16, TSPAN17, TSPAN3, TSPAN31, TSPAN4, TSPAN6, TSPAN8, TSPEAR, TSPEAR-AS1,
TSR2, TSSC2, TSSC4, TSTD3, TTBK2, TTC13, TTC19, TTC21B, TTC22, TTC23, TTC24, TTC28, TTC33, TTC34, TTC39A, TTC39B, TTC4, TTC5, TTC7B, TTC9, TTC9-DT, TTC9C, TTF2, TTL, TTLL1,
TTLL12, TTLL3, TTLL4, TTLL7, TTPA, TTPAL, TTYH2, TUBA1A, TUBA1B, TUBA3FP, TUBA4A, TUBAL3, TUBB2A, TUBB6, TUBB8, TUBB8P1, TUBG1, TUBG2, TUBGCP3, TUBGCP4, TUBGCP6, TUFT1, TULP4, TUSC1, TUT1,
TUT4, TVP23B, TWF2, TWSG1, TWSG1-DT, TXN, TXN2, TXNDC12, TXNDC17, TXNDC9, TXNIP, TXNRD1, TXNRD1-AS1, TYRO3, TYSND1, TYW1, TYW2, TZMP1, U2AF2, U2SURP, U47924.2, UACA, UAP1, UBA1, UBA2,
UBA5, UBA7, UBAC2-AS1, UBAP1L, UBAP2, UBAP2L, UBASH3B, UBC, UBE2D1, UBE2D3, UBE2E2, UBE2E2-DT, UBE2E3, UBE2F, UBE2F-SCLY, UBE2G1, UBE2H, UBE2I, UBE2L5, UBE2L6, UBE2Q1, UBE2V1, UBE2V1P4, UBE2V1P7, UBE3A,
UBE3B, UBE3C, UBE3D, UBE4B, UBFD1, UBIAD1, UBL3, UBL7, UBL7-DT, UBLCP1, UBP1, UBQLN1, UBQLN2, UBQLN4, UBR1, UBR3, UBR4, UBR5, UBTF, UBXN2A, UBXN2B, UBXN6, UBXN8, UCHL3, UCHL5,
UCK2, UCN2, UCP2, UGCG, UGDH, UGDH-AS1, UGGT1, UGP2, UGT2B15, UGT2B7, UHRF2, ULBP1, ULBP3, ULK1, ULK2, ULK3, UNC119, UNC13A, UNC13B, UNC13D, UNC45A, UNC5B, UNC5CL, UNK, UNKL,
UPF1, UPF2, UPF3A, UPK3B, UPP1, UPP2, UPRT, UQCC1, UQCC2, UQCC5, UQCC6, UQCR10, UQCR11, UQCRB, UQCRB-AS1, UQCRBP2, UQCRC1, UQCRQ, URB1, URGCP, URI1, UROD, USB1, USF1, USF2,
USF3, USH1G, USHBP1, USO1, USP12, USP13, USP2, USP2-AS1, USP22, USP24, USP25, USP27X, USP27X-DT, USP3, USP3-AS1, USP32, USP33, USP34, USP34-DT, USP35, USP36, USP4, USP40, USP42, USP43,
USP44, USP45, USP47, USP48, USP49, USP53, USP54, USP7, USP9X, USPL1, UST, UTP23, UTP25, UTP3, UTP6, UTRN, UTS2B, UVSSA, UXS1, VAC14, VAMP1, VAMP2, VAMP4, VAMP8, VAPB,
VARS1, VARS2, VASH1, VASN, VASP, VAT1, VAV2, VAV3, VCF2, VCL, VDR, VEGFA, VEPH1, VESTAR, VEZF1, VEZT, VGLL4, VHL, VILL, VIM, VIM-AS1, VIPR1, VIT, VKORC1, VLDLR,
VLDLR-AS1, VMA12, VMP1, VN1R2, VN1R28P, VN1R38P, VNN3P, VPS13C, VPS13D, VPS16, VPS18, VPS25, VPS26A, VPS26C, VPS28, VPS29, VPS33A, VPS35, VPS35L, VPS36, VPS37D, VPS41, VPS45, VPS4A, VPS51,
VPS52, VPS8, VRK2, VRK3, VSIG1, VSIG10, VSIG10L, VSIR, VSTM2A, VSTM2L, VTA1, VTN, VTRNA1-2, VTRNA1-3, VWA5B2, VWA7, VWA8, VWA8-AS1, VWC2L, VWF, VXN, WAC, WAPL, WAPL-DT, WARS2,
WASF1, WASF2, WASHC2C, WASHC2FP, WASHC5, WASL, WASL-DT, WBP2, WDFY4, WDR1, WDR17, WDR19, WDR25, WDR3, WDR31, WDR33, WDR36, WDR37, WDR38, WDR41, WDR43, WDR44, WDR5, WDR59, WDR6,
WDR7, WDR73, WDR81, WDR82, WDR83, WDR83OS, WDR87, WDR89, WDR90, WEE1, WEE2-AS1, WFDC21P, WHR1, WHRN, WIZ, WLS, WNK4, WNT1, WNT10A, WNT2B, WNT4, WNT5A, WNT5B, WNT7A, WRAP53,
WRAP73, WSB2, WSCD1, WTAPP1, WWC1, WWC2-AS1, WWP2, WWTR1, WWTR1-AS1, XCR1, XDH, XIST, XK, XKR4-AS1, XKR6, XKR9, XKRX, XPC, XPNPEP1, XPO1, XPO7, XPR1, XRCC2, XRCC4, XRCC6P2,
XRN1, XTBD1, XXYLT1, XYLB, YAF2, YAP1, YAP1-DT, YARS1, YARS2, YBX3, YIPF1, YIPF3, YIPF6, YJU2, YKT6, YOD1, YPEL2, YPEL5, YRDC, YTHDC2, YTHDF2, YTHDF3P1, YWHAE, YWHAG, YWHAH,
YWHAQ, YWHAZ, Y_RNA, Z82214.1, Z95114.4, Z97205.1, Z97653.1, Z99572.1, Z99943.1, ZBBX, ZBED11, ZBED3, ZBED3-AS1, ZBED4, ZBED5, ZBED5-AS1, ZBED6, ZBED8L, ZBTB10, ZBTB11, ZBTB12, ZBTB16, ZBTB20, ZBTB22, ZBTB34,
ZBTB35, ZBTB38, ZBTB39, ZBTB4, ZBTB41, ZBTB45, ZBTB7A, ZBTB7B, ZBTB7C, ZBTB8A, ZC3H10, ZC3H11A, ZC3H12A, ZC3H12C, ZC3H12D, ZC3H15, ZC3H3, ZC3H6, ZC3H7A, ZC3H7B, ZCCHC14, ZCCHC4, ZDHHC1, ZDHHC17, ZDHHC18,
ZDHHC19, ZDHHC23, ZDHHC8, ZDHHC8BP, ZEB1, ZEB1-AS1, ZEB2, ZEB2-AS1, ZER1, ZFAND1, ZFAND3, ZFAND3-DT, ZFAND4, ZFAND5, ZFAND6, ZFC3H1, ZFHX3, ZFP36L1, ZFP42, ZFP62, ZFP91, ZFPM2, ZFR, ZFTA, ZFX,
ZFX-AS1, ZFYVE1, ZFYVE9, ZGPAT, ZGRF1, ZHX1, ZIC2, ZIM2-AS1, ZKSCAN1, ZKSCAN3, ZKSCAN4, ZMIZ1, ZMIZ1-AS1, ZMIZ2, ZMPSTE24, ZMYM3, ZMYM4, ZMYM6, ZMYND10, ZMYND11, ZMYND19, ZNF106, ZNF114, ZNF121, ZNF133,
ZNF134, ZNF140, ZNF143, ZNF143-AS1, ZNF148, ZNF169, ZNF174, ZNF18, ZNF180, ZNF185, ZNF19, ZNF20, ZNF205, ZNF212, ZNF213, ZNF213-AS1, ZNF217, ZNF219, ZNF22-AS1, ZNF221, ZNF223, ZNF23, ZNF25, ZNF25-DT, ZNF250,
ZNF251, ZNF256, ZNF264, ZNF267, ZNF268, ZNF271P, ZNF274, ZNF277, ZNF280C, ZNF280D, ZNF281, ZNF282, ZNF284, ZNF286A, ZNF3, ZNF30, ZNF319, ZNF329, ZNF331, ZNF335, ZNF337, ZNF337-AS1, ZNF34, ZNF341, ZNF343,
ZNF354A, ZNF367, ZNF385A, ZNF385C, ZNF391, ZNF395, ZNF398, ZNF408, ZNF416, ZNF417, ZNF423, ZNF425, ZNF436, ZNF436-AS1, ZNF438, ZNF44, ZNF443, ZNF444, ZNF460, ZNF462, ZNF474-AS1, ZNF475, ZNF487, ZNF488, ZNF490,
ZNF491, ZNF503, ZNF503-AS2, ZNF516, ZNF518A, ZNF521, ZNF524, ZNF532, ZNF536, ZNF541, ZNF544, ZNF547, ZNF548, ZNF554, ZNF568, ZNF56P, ZNF576, ZNF580, ZNF581, ZNF582, ZNF582-DT, ZNF587B, ZNF589, ZNF593, ZNF596,
ZNF607, ZNF608, ZNF609, ZNF610, ZNF611, ZNF613, ZNF616, ZNF621, ZNF638, ZNF639, ZNF641, ZNF644, ZNF655, ZNF668, ZNF670, ZNF670-ZNF695, ZNF672, ZNF678, ZNF687, ZNF692, ZNF692-DT, ZNF697, ZNF7, ZNF700, ZNF702P,
ZNF703, ZNF706, ZNF710, ZNF713, ZNF740, ZNF746, ZNF747, ZNF76, ZNF763, ZNF765, ZNF767P, ZNF775, ZNF782, ZNF783, ZNF786, ZNF787, ZNF792, ZNF808, ZNF814, ZNF816, ZNF816-ZNF321P, ZNF829, ZNF843, ZNF862, ZNF865,
ZNF892, ZNF92, ZNHIT2, ZNHIT6, ZNRD2, ZNRF1, ZNRF2, ZP3, ZPLD1, ZRANB3, ZSCAN16-AS1, ZSCAN2, ZSCAN25, ZSCAN30, ZSCAN31, ZSCAN32, ZSCAN9, ZSWIM1, ZSWIM4, ZSWIM7, ZW10, ZWINT, ZXDC, ZYG11A, ZYG11B,
ZYX, ZZEF1, ZZZ3
